Gene list: GJC1
Species: Homo sapiens
Database: Enrichr library BioPlex 2017
Set type: proteins that physically interact with the named protein or belong to its complex
Resource: http://bioplex.hms.harvard.edu/

Genes (10):
ADGRG5 EXTL2 GRPR HTR3A PTGIR SLC18A1 SLC22A16 SLC39A12 UPK1A ZACN
